Relations of Homo sapiens ALDH1A3 in curated interaction databases, through Pathway Commons

ALDH1A3 interacts with CAV1 (IntAct/BioGRID) [PMID 31980649]; CDK15 (IntAct/BioGRID) [PMID 28514442, 33961781]; CFAP46 (IntAct/BioGRID) [PMID 28514442]; CHMP3 (BioGRID) [PMID 33961781]; CYCS (BioGRID) [PMID 33961781]; ELAVL1 (BioGRID) [PMID 19322201]; FAM24B (BioGRID) [PMID 33961781]; GABPA (BioGRID) [PMID 33961781]; GNG8 (BioGRID) [PMID 33961781]; GORASP1 (IntAct/BioGRID) [PMID 28514442, 33961781]; GOT1 (BioGRID) [PMID 33961781]; GRB10 (IntAct/BioGRID) [PMID 31980649]; GSK3B (BioGRID) [PMID 30711629]; GUCY1A1 (BioGRID) [PMID 33961781]; HACD2 (BioGRID) [PMID 33961781]; HCN1 (BioGRID) [PMID 33961781]; HIF1A (BioGRID) [PMID 27320910]; ISG15 (BioGRID) [PMID 35831314]; ITGA9 (IntAct/BioGRID) [PMID 28514442, 33961781]; LIAS (BioGRID) [PMID 33961781]; LOXL2 (BioGRID) [PMID 31409639]; LSM3 (BioGRID) [PMID 33961781]; MCM2 (BioGRID) [PMID 25963833]; OR2A4 (BioGRID) [PMID 33961781]; PATE2 (BioGRID) [PMID 33961781].
ALDH1A3 interacts with PDE4DIP (IntAct/BioGRID) [PMID 28514442, 33961781]; PNMA6A (BioGRID) [PMID 33961781]; POU3F3 (BioGRID) [PMID 33961781]; PPP2R2B (BioGRID) [PMID 33961781]; PRKD1 (IntAct/BioGRID) [PMID 31980649]; PTDSS1 (BioGRID) [PMID 33961781]; PTH2R (BioGRID) [PMID 33961781]; RAB5A (IntAct/BioGRID) [PMID 31980649]; RAF1 (IntAct/BioGRID) [PMID 31980649]; RIPPLY3 (BioGRID) [PMID 33961781]; RPN2 (BioGRID) [PMID 36168628]; RPS6KL1 (BioGRID) [PMID 33961781]; SH2D3C (IntAct/BioGRID) [PMID 31980649]; SH3KBP1 (IntAct/BioGRID) [PMID 31980649]; SMAD4 (BioGRID) [PMID 31932471]; SMOX (IntAct/BioGRID) [PMID 28514442, 33961781]; SRRT (BioGRID) [PMID 33961781]; SRSF10 (BioGRID) [PMID 34316707]; ST6GALNAC6 (BioGRID) [PMID 33961781]; STX17 (BioGRID) [PMID 33961781]; TEX101 (IntAct) [PMID 30097533]; TRIOBP (BioGRID) [PMID 33961781]; TRPV2 (IntAct) [PMID 29719613]; USP9X (BioGRID) [PMID 30958800]; VAV1 (IntAct/BioGRID) [PMID 31980649].
ALDH1A3 interacts with ZHX1-C8orf76 (BioGRID) [PMID 33961781].